spermatogenic failure 82
Homo sapiens, Alliance of Genome Resources disease annotations

A spermatogenic failure characterized by multiple morphologic abnormalities of the sperm flagella that has material basis in homozygous mutation in the AKAP3 gene on chromosome 12p13.32.

Identifier: DOID:0070581
Synonyms: SPGF82
Parent terms: is a autosomal recessive disease; is a spermatogenic failure
Evidence codes: IAGP association of genotype and phenotype

Associated genes (1):
- AKAP3 (A-kinase anchoring protein 3): implicated, IAGP
